Organism: Homo sapiens
Source: miEAA, MNDR precursor

microRNAs (547):
hsa-let-7a-1, hsa-let-7a-2, hsa-let-7a-3, hsa-let-7b, hsa-let-7c, hsa-let-7d, hsa-let-7e, hsa-let-7f-1, hsa-let-7f-2, hsa-let-7g, hsa-let-7i, hsa-mir-1-1, hsa-mir-1-2, hsa-mir-100, hsa-mir-101-1, hsa-mir-101-2, hsa-mir-103a-1, hsa-mir-103a-2, hsa-mir-103b-1, hsa-mir-103b-2, hsa-mir-105-1, hsa-mir-105-2, hsa-mir-106a, hsa-mir-106b, hsa-mir-107,
hsa-mir-10a, hsa-mir-10b, hsa-mir-1179, hsa-mir-1180, hsa-mir-1181, hsa-mir-1183, hsa-mir-1202, hsa-mir-1207, hsa-mir-122, hsa-mir-1224, hsa-mir-1227, hsa-mir-1228, hsa-mir-1229, hsa-mir-1231, hsa-mir-1233-1, hsa-mir-1233-2, hsa-mir-1234, hsa-mir-1236, hsa-mir-124-1, hsa-mir-124-2, hsa-mir-124-3, hsa-mir-1245a, hsa-mir-1245b, hsa-mir-1246, hsa-mir-1247,
hsa-mir-1249, hsa-mir-1256, hsa-mir-1258, hsa-mir-125a, hsa-mir-125b-1, hsa-mir-125b-2, hsa-mir-126, hsa-mir-1260a, hsa-mir-1266, hsa-mir-127, hsa-mir-1271, hsa-mir-1273c, hsa-mir-1275, hsa-mir-128-1, hsa-mir-128-2, hsa-mir-1285-1, hsa-mir-1285-2, hsa-mir-1286, hsa-mir-1287, hsa-mir-129-1, hsa-mir-129-2, hsa-mir-1290, hsa-mir-1293, hsa-mir-1296, hsa-mir-1297,
hsa-mir-1299, hsa-mir-1301, hsa-mir-1302-1, hsa-mir-1302-2, hsa-mir-1302-3, hsa-mir-1302-4, hsa-mir-1302-5, hsa-mir-1302-6, hsa-mir-1302-7, hsa-mir-1302-8, hsa-mir-1303, hsa-mir-1305, hsa-mir-130a, hsa-mir-130b, hsa-mir-132, hsa-mir-1322, hsa-mir-1323, hsa-mir-133a-1, hsa-mir-133a-2, hsa-mir-133b, hsa-mir-134, hsa-mir-135a-1, hsa-mir-135a-2, hsa-mir-135b, hsa-mir-136,
hsa-mir-137, hsa-mir-138-1, hsa-mir-138-2, hsa-mir-139, hsa-mir-140, hsa-mir-141, hsa-mir-142, hsa-mir-143, hsa-mir-144, hsa-mir-145, hsa-mir-1469, hsa-mir-146a, hsa-mir-146b, hsa-mir-1471, hsa-mir-147a, hsa-mir-147b, hsa-mir-148a, hsa-mir-148b, hsa-mir-149, hsa-mir-150, hsa-mir-151a, hsa-mir-151b, hsa-mir-152, hsa-mir-153-1, hsa-mir-153-2,
hsa-mir-154, hsa-mir-155, hsa-mir-15a, hsa-mir-15b, hsa-mir-16-1, hsa-mir-16-2, hsa-mir-17, hsa-mir-181a-1, hsa-mir-181a-2, hsa-mir-181b-1, hsa-mir-181b-2, hsa-mir-181c, hsa-mir-181d, hsa-mir-182, hsa-mir-1827, hsa-mir-183, hsa-mir-184, hsa-mir-185, hsa-mir-186, hsa-mir-187, hsa-mir-188, hsa-mir-18a, hsa-mir-18b, hsa-mir-1909, hsa-mir-190a,
hsa-mir-190b, hsa-mir-191, hsa-mir-1915, hsa-mir-192, hsa-mir-193a, hsa-mir-193b, hsa-mir-194-1, hsa-mir-194-2, hsa-mir-195, hsa-mir-196a-1, hsa-mir-196a-2, hsa-mir-196b, hsa-mir-197, hsa-mir-198, hsa-mir-199a-1, hsa-mir-199a-2, hsa-mir-199b, hsa-mir-19a, hsa-mir-19b-1, hsa-mir-19b-2, hsa-mir-200a, hsa-mir-200b, hsa-mir-200c, hsa-mir-202, hsa-mir-204,
hsa-mir-205, hsa-mir-206, hsa-mir-208a, hsa-mir-208b, hsa-mir-20a, hsa-mir-20b, hsa-mir-21, hsa-mir-210, hsa-mir-211, hsa-mir-2110, hsa-mir-212, hsa-mir-214, hsa-mir-215, hsa-mir-216a, hsa-mir-216b, hsa-mir-217, hsa-mir-218-1, hsa-mir-218-2, hsa-mir-22, hsa-mir-221, hsa-mir-222, hsa-mir-223, hsa-mir-224, hsa-mir-2355, hsa-mir-23a,
hsa-mir-23b, hsa-mir-24-1, hsa-mir-24-2, hsa-mir-25, hsa-mir-26a-1, hsa-mir-26a-2, hsa-mir-26b, hsa-mir-27a, hsa-mir-27b, hsa-mir-28, hsa-mir-2861, hsa-mir-296, hsa-mir-297, hsa-mir-298, hsa-mir-299, hsa-mir-29a, hsa-mir-29b-1, hsa-mir-29b-2, hsa-mir-29c, hsa-mir-300, hsa-mir-301a, hsa-mir-301b, hsa-mir-302a, hsa-mir-302b, hsa-mir-302c,
hsa-mir-302d, hsa-mir-302e, hsa-mir-302f, hsa-mir-30a, hsa-mir-30b, hsa-mir-30c-1, hsa-mir-30c-2, hsa-mir-30d, hsa-mir-30e, hsa-mir-31, hsa-mir-3130-1, hsa-mir-3130-2, hsa-mir-3148, hsa-mir-3151, hsa-mir-3163, hsa-mir-3179-1, hsa-mir-3179-2, hsa-mir-3179-3, hsa-mir-3186, hsa-mir-3196, hsa-mir-32, hsa-mir-320a, hsa-mir-320b-1, hsa-mir-320b-2, hsa-mir-320c-1,
hsa-mir-320c-2, hsa-mir-320d-1, hsa-mir-320d-2, hsa-mir-320e, hsa-mir-323a, hsa-mir-323b, hsa-mir-324, hsa-mir-325, hsa-mir-326, hsa-mir-328, hsa-mir-329-1, hsa-mir-329-2, hsa-mir-330, hsa-mir-331, hsa-mir-335, hsa-mir-337, hsa-mir-338, hsa-mir-339, hsa-mir-33a, hsa-mir-33b, hsa-mir-340, hsa-mir-342, hsa-mir-345, hsa-mir-346, hsa-mir-34a,
hsa-mir-34b, hsa-mir-34c, hsa-mir-361, hsa-mir-362, hsa-mir-363, hsa-mir-365a, hsa-mir-365b, hsa-mir-367, hsa-mir-369, hsa-mir-370, hsa-mir-371a, hsa-mir-372, hsa-mir-373, hsa-mir-374a, hsa-mir-374b, hsa-mir-375, hsa-mir-376a-1, hsa-mir-376a-2, hsa-mir-376b, hsa-mir-376c, hsa-mir-377, hsa-mir-378a, hsa-mir-378b, hsa-mir-378c, hsa-mir-378d-1,
hsa-mir-378d-2, hsa-mir-378e, hsa-mir-378f, hsa-mir-378g, hsa-mir-378h, hsa-mir-378i, hsa-mir-379, hsa-mir-381, hsa-mir-382, hsa-mir-383, hsa-mir-384, hsa-mir-3940, hsa-mir-409, hsa-mir-410, hsa-mir-411, hsa-mir-421, hsa-mir-422a, hsa-mir-423, hsa-mir-424, hsa-mir-425, hsa-mir-4257, hsa-mir-429, hsa-mir-4306, hsa-mir-431, hsa-mir-432,
hsa-mir-433, hsa-mir-448, hsa-mir-449a, hsa-mir-449b, hsa-mir-449c, hsa-mir-450a-1, hsa-mir-450a-2, hsa-mir-450b, hsa-mir-451a, hsa-mir-451b, hsa-mir-452, hsa-mir-454, hsa-mir-455, hsa-mir-483, hsa-mir-484, hsa-mir-485, hsa-mir-487a, hsa-mir-487b, hsa-mir-488, hsa-mir-489, hsa-mir-490, hsa-mir-491, hsa-mir-492, hsa-mir-493, hsa-mir-494,
hsa-mir-495, hsa-mir-497, hsa-mir-498, hsa-mir-499a, hsa-mir-499b, hsa-mir-500a, hsa-mir-500b, hsa-mir-501, hsa-mir-502, hsa-mir-503, hsa-mir-504, hsa-mir-505, hsa-mir-506, hsa-mir-507, hsa-mir-508, hsa-mir-509-1, hsa-mir-509-2, hsa-mir-509-3, hsa-mir-510, hsa-mir-511, hsa-mir-512-1, hsa-mir-512-2, hsa-mir-513a-1, hsa-mir-513a-2, hsa-mir-513b,
hsa-mir-513c, hsa-mir-514a-1, hsa-mir-514a-2, hsa-mir-514a-3, hsa-mir-515-1, hsa-mir-515-2, hsa-mir-516a-1, hsa-mir-516a-2, hsa-mir-516b-1, hsa-mir-516b-2, hsa-mir-517a, hsa-mir-517c, hsa-mir-518a-1, hsa-mir-518a-2, hsa-mir-518b, hsa-mir-518c, hsa-mir-518e, hsa-mir-518f, hsa-mir-519a-1, hsa-mir-519a-2, hsa-mir-519b, hsa-mir-519c, hsa-mir-519d, hsa-mir-519e, hsa-mir-520a,
hsa-mir-520b, hsa-mir-520c, hsa-mir-520d, hsa-mir-520e, hsa-mir-520f, hsa-mir-520g, hsa-mir-520h, hsa-mir-521-1, hsa-mir-521-2, hsa-mir-522, hsa-mir-523, hsa-mir-524, hsa-mir-525, hsa-mir-526a-1, hsa-mir-526a-2, hsa-mir-526b, hsa-mir-527, hsa-mir-532, hsa-mir-539, hsa-mir-542, hsa-mir-544a, hsa-mir-544b, hsa-mir-545, hsa-mir-548a-1, hsa-mir-548a-2,
hsa-mir-548a-3, hsa-mir-548b, hsa-mir-548c, hsa-mir-548d-1, hsa-mir-548d-2, hsa-mir-550a-1, hsa-mir-550a-2, hsa-mir-550a-3, hsa-mir-550b-1, hsa-mir-550b-2, hsa-mir-551a, hsa-mir-552, hsa-mir-557, hsa-mir-561, hsa-mir-564, hsa-mir-567, hsa-mir-569, hsa-mir-570, hsa-mir-571, hsa-mir-572, hsa-mir-574, hsa-mir-575, hsa-mir-577, hsa-mir-582, hsa-mir-583,
hsa-mir-584, hsa-mir-589, hsa-mir-590, hsa-mir-591, hsa-mir-592, hsa-mir-593, hsa-mir-595, hsa-mir-596, hsa-mir-598, hsa-mir-599, hsa-mir-600, hsa-mir-601, hsa-mir-602, hsa-mir-603, hsa-mir-605, hsa-mir-608, hsa-mir-610, hsa-mir-611, hsa-mir-612, hsa-mir-614, hsa-mir-615, hsa-mir-616, hsa-mir-617, hsa-mir-619, hsa-mir-621,
hsa-mir-622, hsa-mir-624, hsa-mir-625, hsa-mir-627, hsa-mir-628, hsa-mir-629, hsa-mir-630, hsa-mir-632, hsa-mir-633, hsa-mir-635, hsa-mir-636, hsa-mir-637, hsa-mir-638, hsa-mir-640, hsa-mir-641, hsa-mir-642a, hsa-mir-642b, hsa-mir-646, hsa-mir-647, hsa-mir-648, hsa-mir-650, hsa-mir-652, hsa-mir-654, hsa-mir-655, hsa-mir-657,
hsa-mir-658, hsa-mir-659, hsa-mir-660, hsa-mir-661, hsa-mir-662, hsa-mir-663a, hsa-mir-663b, hsa-mir-668, hsa-mir-671, hsa-mir-675, hsa-mir-7-1, hsa-mir-7-2, hsa-mir-7-3, hsa-mir-708, hsa-mir-711, hsa-mir-718, hsa-mir-744, hsa-mir-758, hsa-mir-760, hsa-mir-765, hsa-mir-766, hsa-mir-767, hsa-mir-769, hsa-mir-873, hsa-mir-874,
hsa-mir-885, hsa-mir-9-1, hsa-mir-9-2, hsa-mir-9-3, hsa-mir-922, hsa-mir-92a-1, hsa-mir-92a-2, hsa-mir-92b, hsa-mir-93, hsa-mir-933, hsa-mir-935, hsa-mir-938, hsa-mir-941-1, hsa-mir-941-3, hsa-mir-941-4, hsa-mir-942, hsa-mir-944, hsa-mir-95, hsa-mir-96, hsa-mir-98, hsa-mir-99a, hsa-mir-99b

microRNA set: Acth-secreting pituitary adenoma
